Organism: Sus scrofa
Source: miEAA, miRBase Chromosomes mature

microRNAs (2):
ssc-miR-155-5p ssc-miR-155-3p

microRNA set: Chromosome UScaf2553
